Life stage: 124 min post first-cleavage Ce
Species: Caenorhabditis elegans
Database: WormBase development annotations
Description: The time period encompassing the 124th minute post first cleavage at 20 Centigrade with respect to Sulston's lineage tree.
Identifier: WBls:0000235
Parent terms: is a occurrent; is a C. elegans life stage occurring during gastrulation; part of gastrulating embryo Ce

Genes expressed at this stage: WBPaper00040986 (38):
aptf-4 B0310.2 die-1 dve-1 egl-27 end-3 eor-1 F16B12.6 F38C2.7 his-72 hlh-1 hlh-26 hmg-11 hnd-1 hsp-3 lin-13 lsy-27 med-2 mml-1 nhr-2 nhr-25 nhr-57 pal-1 pes-1 pha-4
ref-1 sdc-2 sdz-28 sdz-38 sea-1 skr-8 tbx-11 tbx-35 tbx-37 tbx-38 tbx-8 tps-2 ZK185.1
